Organism: Schizosaccharomyces pombe
Source: Gene Ontology annotations
Aspect: molecular function
Evidence codes: EXP inferred from experiment

Genes annotated directly (1):
- atg44 (mitofissin Atg44): enables, EXP (part of mitophagy) PMID:37192628

GO term: membrane destabilizing activity
Binding to a membrane and increasing its permeability. This may lead to cell membrane lysis and cell content release.
Identifier: GO:0140912
Parent terms: is a molecular_function
